nitrogen compound metabolic process (GO:0006807)
Mus musculus, miEAA, GO Annotations indirect mature

microRNAs (20):
- mmu-let-7b-5p
- mmu-miR-149-5p
- mmu-miR-155-5p
- mmu-miR-1971
- mmu-miR-1981-5p
- mmu-miR-200a-3p
- mmu-miR-200b-3p
- mmu-miR-223-3p
- mmu-miR-26a-5p
- mmu-miR-29a-3p
- mmu-miR-29b-1-5p
- mmu-miR-301b-3p
- mmu-miR-30e-5p
- mmu-miR-3110-5p
- mmu-miR-3470a
- mmu-miR-425-5p
- mmu-miR-5101
- mmu-miR-5125
- mmu-miR-675-3p
- mmu-miR-7b-5p
